# TOV21G

Organism: Homo sapiens
Source: Harmonizome dataset DepMap CRISPR Gene Dependency
Set type: cell line
Association: gene-cell line associations by sensitivity of cell line to gene knockdown
Measurement: relative cell proliferation

Clear Cell Ovarian Cancer cell line (Cancer Dependency Map)

Genes (404):
MYH10 S100B IDH1 OSGEPL1 PPTC7 ANKRD16 SLC27A5 PUM3 ACR LYRM7 DLX5 C17orf67 CDKN2B TMEM175 GEN1 LIPT2 MYL6 FBXL4 LRCH2 TMEM14B IFITM5 WDR89 SH3RF1 ANHX MYO10
RNF183 RIOX2 SECTM1 ZBED6 ZNF132 PRMT2 WRN HPX RPL22L1 PIGV KYNU OR7D4 MYL12A SORCS1 TMEM70 CEP57 DNAAF2 PARD3 DBNL ERG LY6G5C PGCKA1 ZMYND11 GTPBP3 IFT122
ZNF699 MAGEC3 SLC26A5 CEP63 TMEM161B SUCLG1 COL1A2 DLG5 RSPH6A HOXA3 ANKDD1A IKBKG TTLL5 TACC1 SLC16A12 OR2L3 PKD2L1 CHRDL2 PDSS2 PUS3 C20orf202 RBM34 NDUFAF2 USP17L10 MAP3K7
HMOX2 ZDHHC22 PIGO RIC8A ANXA7 ZWILCH SULT1A1 GTPBP10 HES6 XPR1 ALCAM PIGC MIIP ZNF768 WDR87 C4orf46 ZNF629 SIGLEC8 CIP2A CSNK1D TNS3 AOC1 CYP17A1 HSD17B7 MAN1A2
COMTD1 ZNF839 RFPL3 LIPT1 PIGQ SEPTIN11 PLA2G12B OR2B11 IL9R TFAP2A PGAP2 RNF31 HBQ1 ZBTB12 CTSL SCT HBS1L MTO1 DLAT TPGS1 ZNF497 DNAJB12 KLF6 MSANTD3 HOXA1
RMND5B RABL2B RCC2 PHACTR4 CEP152 COQ10B MDM4 ATRN CCDC106 SRPK2 CNBP PIGN MZF1 TBC1D22A FAM131C NFU1 SLC25A1 CASP7 ARL6IP6 DEFB132 CENPF P3H1 PIGU TFDP3 LMAN2
HCCS CXCL2 USP17L13 UNC45A KIDINS220 EGLN1 SH3BP5L COQ7 ACAP3 SLC6A13 CAMKK2 TMEM92 CDKN2AIP FDX1 MOV10L1 PIGL MRPL1 AP3M1 HMGN4 SSC4D TEX19 MTRFR DDX31 WDR62 OR2AE1
OR14A16 NDUFAF6 MTIF3 DRC12 ZBTB45 TMSB4X PPM1G ZNF750 NME6 MYO1G WASHC5 MRM3 PTPN20 REXO2 PGBD2 TMF1 VPS26A ZDHHC19 CCDC74B ZNF891 MDH2 ADGRA1 PCNT LRRC30 APC2
SLC16A7 SELENOT ALG9 UBE3D BICDL2 PIGS MICOS13 ZBTB39 CCDC22 ODR4 SUFU OR11H4 SCO2 FOSL2 ODAD1 PRKCI APEX2 ERCC1 KIAA2013 MCPH1 C1QTNF9 NT5DC1 HIGD2A ZNF91 PPM1D
RAET1G RPUSD3 IGFBP7 ZNF648 EED MBTD1 RFX2 CPM ZNF683 DPM1 LIN37 PCM1 TIMMDC1 TPD52L2 GNG13 SMAGP PLAC8L1 XKR4 OR2T5 GCSH IL4I1 CCNF CXCL17 ZNF622 LTB4R2
ACD AKT1 FASTKD5 SLC6A8 A1BG DUSP12 IBA57 NDUFB2 ZNF692 OR52N5 ZNF511 FH ELMO2 GCM2 ZFAND5 PDE12 RBCK1 MINDY4 MTG1 NDUFAF7 ABHD11 GNB5 GNG5 PER2 TM2D3
CDK2AP1 ENO2 C6orf15 RAB43 CRYGC PIGX RMND1 TNFRSF4 DRP2 PIGY PRKAB1 ABITRAM PDXDC1 MPDU1 CNTNAP3 MRPL13 MGAT4B SHISA5 GYS2 CARS2 OR5K4 IFNA4 PARD6B MYZAP ESCO2
CHCHD3 SLC39A14 RHNO1 OXSM CSDC2 MTFMT RBFA PAK2 KLHL17 TRIM56 FTCD CEND1 SCARB2 NDUFB5 NGRN DKKL1 CEP295 LYPLA1 ZNF155 PYURF RAP2C PIN4 COMMD3 PIGW GDPD2
ADIRF CCNI CDPF1 DOLK DLD MRPL44 CYTH2 KRTAP19-8 METTL15 LRRC15 NPFF CSF2 ADGRA3 HHIPL1 CHAMP1 GOLGA3 VCAN UQCC3 IL17C ERMARD PRKAR1A GFM2 OAS1 IQSEC3 RRAGC
FBXL19 AK2 ATXN2 ZSCAN22 TUBD1 TAF11 RDH5 P4HB NDUFA5 PTGR1 TEDC2 WASHC4 SMG8 MRM2 COQ8B FLYWCH1 DARS2 NDUFB11 COA3 FKBP8 HPF1 GNA14 BBC3 TRAF2 MARK2
HADHA DHRS13 XRCC4 MORN1 RHOH TTF1 GPX8 CDK10 SLX4 CBY3 DLL3 C8orf33 EVA1A CCDC137 TEDC1 VENTX RERE TNFSF13B TRUB2 SLC25A26 PIMREG SMG9 ATXN7L3 UQCR10 KNTC1
APPL2 PUM1 GNB3 CHRNG

Link: https://depmap.org/portal/cell_line/ACH-000885
